Gene list: GOBP_PROTEIN_INSERTION_INTO_MITOCHONDRIAL_MEMBRANE
Species: Mus musculus
Database: MSigDB 2026.2.Mm, GO biological process
Description: protein insertion into mitochondrial membrane
Exact source: GO:0051204

Members (17):
Bax, Bcs1l, Bid, Cox18, Maip1, Moap1, Mtch1, Mtch2, Mtx1, Mtx2, Mtx3, Oxa1l, Samm50, Tmem126a, Tomm22, Tomm40, Tomm70a
